L-glutamate biosynthetic process
Candidozyma auris, Gene Ontology annotations

The chemical reactions and pathways resulting in the formation of L-glutamate, the L enantiomer anion of 2-aminopentanedioic acid.

Identifier: GO:0097054
Synonyms: L-glutamate anabolism; L-glutamate biosynthesis; L-glutamate formation; L-glutamate synthesis
Parent terms: is a glutamate metabolic process; is a glutamate family amino acid biosynthetic process; is a dicarboxylic acid biosynthetic process
Aspect: biological process
Evidence codes: IEA electronic annotation

Genes annotated directly (1):
- B9J08_000613: acts upstream of or within, IEA
